Compounds and their targets, Probes & Drugs
Organism: Homo sapiens

HUPERZINE A: ACHE (biochemical pActivity 6.57)
PD217061: ACHE (biochemical pActivity 6.58)
PD217784: ACHE (biochemical pActivity 6.59)
PD216954: ACHE (biochemical pActivity 6.62)
PD218641: ACHE (biochemical pActivity 6.66)
PD218901: ACHE (biochemical pActivity 6.66)
AChE/BChE-IN-10: ACHE (biochemical pActivity 6.72); BCHE (biochemical pActivity 6.58)
N-ALLYLNORGALANTHAMINE: ACHE (biochemical pActivity 6.75)
PD241161: ACHE (biochemical pActivity 6.76)
ACHE Inhibitor 12: ACHE (biochemical pActivity 6.79)
ESERIDINE: ACHE (biochemical pActivity 6.82); BCHE (biochemical pActivity 7.92)
PD218957: ACHE (biochemical pActivity 6.86); TSHR (biochemical pActivity 4.8)
PD246715: ACHE (biochemical pActivity 6.87)
PD180832: ACHE (biochemical pActivity 6.88); BCHE (biochemical pActivity 6.16)
CHF-2819: ACHE (biochemical pActivity 6.9); BCHE (biochemical pActivity 5.77)
PD181165: ACHE (biochemical pActivity 6.92)
PCS1055: ACHE (biochemical pActivity 6.92); BCHE (biochemical pActivity 6.29); CHRM4 (antagonist; biochemical pActivity 8.2)
ETHYL OCTYLFLUOROPHOSPHONATE: ACHE (biochemical pActivity 6.92); MGLL (biochemical pActivity 8.3); FAAH (biochemical pActivity 9.4)
PD180829: ACHE (biochemical pActivity 6.95); BCHE (biochemical pActivity 4.48)
BISNORCYMSERINE: ACHE (biochemical pActivity 6.96); BCHE (biochemical pActivity 9.0)
PD168441: ACHE (biochemical pActivity 6.96); BCHE (covalent; biochemical pActivity 9.0)
SANGUININE: ACHE (biochemical pActivity 7.0)
M-XYLENE: ACHE (biochemical pActivity 7.0)
PD187530: ACHE (biochemical pActivity 7.0); BCHE (biochemical pActivity 6.0)
PD234675: ACHE (biochemical pActivity 7.0); BCHE (covalent; biochemical pActivity 8.72)
BGC-20-1259: ACHE (biochemical pActivity 7.0); SLC6A4 (biochemical pActivity 7.38)
p-CRESOL: ACHE (biochemical pActivity 7.02)
Tacrine-indole hybrid derivative 1: ACHE (biochemical pActivity 7.02); BCHE (biochemical pActivity 8.44)
PD180869: ACHE (biochemical pActivity 7.03)
PETROSAMINE: ACHE (biochemical pActivity 7.04)
N-(14-methylallyl)norgalanthamine: ACHE (biochemical pActivity 7.05)
PD039595: ACHE (biochemical pActivity 7.05); BCHE (biochemical pActivity 8.85)
PD180820: ACHE (biochemical pActivity 7.1); BCHE (biochemical pActivity 5.54)
N,N'-(1',8'-octylene)-bis-(-)-nor-MEP: ACHE (biochemical pActivity 7.1); BCHE (biochemical pActivity 7.2)
PD184442: ACHE (biochemical pActivity 7.12)
PD218600: ACHE (biochemical pActivity 7.15)
PD182522: ACHE (biochemical pActivity 7.16); BCHE (biochemical pActivity 7.35)
GANSTIGMINE: ACHE (biochemical pActivity 7.19); BCHE (biochemical pActivity 6.51)
PD234672: ACHE (biochemical pActivity 7.32); BCHE (covalent; biochemical pActivity 8.24)
AP2238: ACHE (biochemical pActivity 7.35); BCHE (biochemical pActivity 4.31)
